Disease: severe combined immunodeficiency due to CARD11 deficiency
Species: Homo sapiens
Database: GenCC gene-disease validity submissions
Identifier: MONDO:0014081

Genes (1):
- CARD11 (caspase recruitment domain family member 11): moderate (autosomal recessive, Ambry Genetics); definitive (autosomal recessive, ClinGen) PMID:12356734 PMID:12818158; strong (autosomal recessive, Labcorp Genetics (formerly Invitae)) PMID:12818158 PMID:23374270; supportive (autosomal recessive, Orphanet) PMID:23374270 PMID:23561803
